Organism: Homo sapiens
Source: ChEA3, ARCHS4 co-expression library
Content: the 300 genes whose expression follows the factor's most closely across public RNA-seq samples

Co-expressed genes (300):
POU3F3 ZIC1 BOC SOX2 DPYSL5 SOX3 FZD3 IL17RD FOXG1 CRB2 RPS15AP38 FGFBP3 HES5 GLI3 CDH2 TUBB2B TSPAN11 DCLK2 SEMA5B CNTFR PTN DPYSL4 TUBA1A NPAS3 TMSB15A
SOX21 AUTS2 ZNF618 EFS SDK2 FEZF2 MEX3A MARCKSL1 POU3F2 CDH4 RPL13 NES SALL2 MAGED4B SMOC1 DTX4 ST8SIA2 CHD7 HES4 RCOR2 VANGL2 ILDR2 ZIC4 DLK1 RGMA
TTYH1 RPL17P25 MAGED4 KIF1B EFNB1 PHF21B CDON MACROH2A2 PRDM16 GRIA1 CRMP1 MAP6 CACNG7 PLEKHG4B QKI CENPV LRRN1 NR2F1 STOX2 NDN ABI2 DRAXIN GPC2 FEZ1 IRX1
PRR36 IGDCC3 TSPAN18 SEPTIN3 PFN2 FAM171A2 HMGCS1 TTC3 ZNF532 LHX2 GBX2 RUFY3 DDAH2 FABP7 FXYD6 CSRP2 NREP SOX11 MAP2 SOX12 MN1 ID4 GLI2 ZNF423 VAX1
POU3F4 WSCD1 DPYSL3 SRGAP3 DACH1 SBK1 NLGN2 DCHS1 MYEF2 ABAT TRIB2 GPR173 NOVA1 ELAVL3 PCDH19 PEG10 ZSCAN18 ATAT1 DYNLT2B CDH20 GTF2IP1 GDF11 CTXN1 RFX4 AFDN
ARVCF CADM4 CTNND2 SPRY1 EFNB2 ZNF608 CBX1 RPL17P37 DTX3 GAREM2 PCDHGB6 RPS15AP11 TOX3 MAB21L3 MAGI1 NSG2 IGFBP2 DDR1 CCDC74A SYT11 ZNF219 ZNF536 RPL36AP39 HIP1 HSDL1
PIK3R3 TMEFF1 RNFT2 TENM4 LRRC4B PCDH8 PCDHB2 PTPRS TCF4 AGPAT4 PEA15 MAGED1 TMEM178B FAM181B YWHAE SOX9 RND2 EN2 RCN2 SP8 ARK2C POU2F1 RPS3AP42 MPDZ KIAA1549
RPL27AP8 MARCKS MID1 NCAM1 FNBP1L NOVA2 CKB B4GALNT4 TMEM200C ELFN1 WNT7B MAGEF1 ANXA11 NKAIN1 SKIDA1 ZFHX4 MAPK10 IGF2BP2 COL4A6 NINL EPHB2 CBX5 BASP1 SSBP3 FIGN
PNMA1 RPL17 SMO PATZ1 TENM3 JAM2 ARHGAP33 KIAA0408 ARL3 PTPRD RPL36AP43 SALL1 BTBD17 GPM6A MORN4 MEGF10 JAM3 GNG2 CACHD1 ARHGAP21 FRMD4A CLIP3 SMARCA4 EXTL3 SDK1
CNIH2 HNRNPA1P40 ANO8 TRIM2 IGFBPL1 ROBO1 LLGL1 SEPTIN11 NAT14 TUBB3 JPT1 NCKAP5 NFATC4 RSPO1 ZNF738 ACTG1 ZNF521 DCLK1 H2AZ2 PLPPR3 TMEM8B RACK1 RPL17P20 NKAIN4 GSTA4
MYH10 KCNK10 IFT81 RBFOX2 NIPSNAP1 FZD8 PNMA8A LRRC55 STMN1 CDO1 DALRD3 CELSR3 SALL3 LRRC49 H3-3A PGAP1 DLX6 EPHB3 NTRK2 REEP2 PCGF2 MTCL3 HNRNPH3 TCAF1 MATCAP1
RPS27P14 EMX2 LENG9 RPS27P25 DENND2A CELSR2 ZNF462 LUC7L3 SLC35F1 ADAMTS7 KLHDC8A SPSB4 APC2 CPT1C BEND5 TPM3 METRN PHF6 ZNF704 SNCAIP CCDC177 RPS15A WSB1 GREB1L SLC35E2B

Transcription factor: SOX1 (SRY-box transcription factor 1)
